Regulon: AGL42 binding targets
Species: Arabidopsis thaliana
Database: Plant Cistrome DAP-seq (O'Malley et al. 2016)
Family: MADS
Product: AGAMOUS-like 42
GEO sample: GSM1925400
Assay: DAP-seq on native, methylated leaf genomic DNA
Peaks: 227
Target rule: peak summit from 1,000 bp upstream to 200 bp downstream of the gene start

Genes with a peak near their start (50):
AT1G03390, AT1G07080, AT1G07850, AT1G20430, AT1G26815, AT1G44990, AT1G74250, AT1G80230, AT2G01023, AT2G18570, AT2G36261, AT2G40500, AT3G11310, AT3G19650, AT3G24820, AT3G41761, AT3G41979, AT3G57680, AT3G60450, AT4G01870, AT4G18310, AT4G25250, AT4G30825, AT4G38932, AT5G09995,
AT5G10010, AT5G48770, AT5G48780, AT5G56560, AT5G59830, AT5G61390, AT5G61400, AVP1, CYP704B1, DMR6, FUT6, GH9B11, GLOX1, KCR1, LSMT-L, MS1, PEPC1, PHT4;2, PSBO2, SESA5, SUC5, TRFL4, VAD1, WAK5, WAKL5
